GO term: phosphorylase kinase activity
Species: Caenorhabditis elegans
Database: Gene Ontology annotations
Description: Catalysis of the reaction: 4 ATP + 2 phosphorylase b = 4 ADP + phosphorylase a.
Identifier: GO:0004689
Synonyms: phosphorylase kinase, intrinsic catalyst activity
Parent terms: is a calcium/calmodulin-dependent protein kinase activity
Aspect: molecular function
Evidence codes: IBA biological aspect of ancestor; IEA electronic annotation

Genes annotated directly (1):
- phkg-1 (Protein kinase domain-containing protein;phosphorylase kinase): enables, IEA; IBA
